Organism: Xenopus tropicalis
Source: Gene Ontology annotations
Aspect: molecular function
Evidence codes: IEA electronic annotation

Genes annotated directly (1):
- srf: enables, IEA

GO term: serum response element binding
Binding to a serum response element (SRE), a short sequence with dyad symmetry found in the promoters of some of the cellular immediate-early genes, regulated by serum.
Identifier: GO:0010736
Parent terms: is a RNA polymerase II cis-regulatory region sequence-specific DNA binding
